Disease: maturity-onset diabetes of the young
Species: Caenorhabditis elegans
Database: Alliance of Genome Resources disease annotations
Description: A diabetes mellitus that has material basis in autosomal dominant inheritance of mutations in the MODY genes impacting beta-cell function, typically occurring before 25 years of age and caused by primary insulin secretion defects.
Identifier: DOID:0050524
Synonyms: Mason-type diabetes; maturity-onset diabetes mellitus in young; MODY
Parent terms: is a autosomal dominant disease; is a diabetes mellitus
Child terms with annotated genes: Fanconi renotubular syndrome 4 (4); maturity-onset diabetes of the young type 1 (4); maturity-onset diabetes of the young type 2 (2); maturity-onset diabetes of the young type 6 (1); maturity-onset diabetes of the young type 8 (1); maturity-onset diabetes of the young type 9 (1); maturity-onset diabetes of the young type 11 (2); maturity-onset diabetes of the young type 13 (2)
Evidence codes: IEA electronic annotation

Associated genes (6):
- nhr-69 (Nuclear hormone receptor family member nhr-69): implicated via orthology, IEA based on Hnf4 (Dme)
- nhr-35 (Nuclear hormone receptor family member nhr-35): implicated via orthology, IEA based on Hnf4 (Dme)
- nhr-64 (Nuclear hormone receptor family member nhr-64): implicated via orthology, IEA based on Hnf4 (Dme)
- ins-1 (Insulin-like peptide INSL5): implicated via orthology, IEA based on Ins2 (Mmu)
- hxk-1 (Phosphotransferase): implicated via orthology, IEA based on GLK1 (Sce)
- maf-1 (Neural retina-specific leucine zipper protein): implicated via orthology, IEA based on Mafa (Mmu)

Further genes annotated to more specific terms (9):
cest-35.2, cnd-1, hxk-3, irk-2, irk-3, nhr-49, src-1, src-2, vab-3
